Organism: Homo sapiens
Source: miEAA, miRPathDB KEGG mature

microRNAs (3):
hsa-miR-3064-5p hsa-miR-193b-3p hsa-miR-6504-5p

microRNA set: Selenocompound metabolism
